Organism: Mus musculus
Source: TFLink, small-scale evidence

Targets (3):
- Il2 (interleukin 2): inferred by curator [TRRUST]; PMID 17389650, 29087512
- Ccne1 (cyclin E1): inferred by curator [TRRUST]; PMID 29087512, 25399696
- Acrv1 (acrosomal vesicle protein 1): inferred by curator [TRRUST]; PMID 17942973, 29087512

Transcription factor: Ilf3 (interleukin enhancer binding factor 3)
